Organism: Homo sapiens
Source: Enrichr library Virus-Host PPI P-HIPSTer 2020
Set type: human proteins that interact, or are predicted to interact, with a virus or viral protein
Resource: http://phipster.org/

Genes (29):
ALB APP ATM BAG3 CTNNB1 EP300 ESR1 EZR GFER GRB2 HDAC1 HSPA4 MSN RAD23B SFN SRC STAT1 STAT3 SUMO1 SUMO2 TRIM28 UBC VARS1 YWHAB YWHAE
YWHAG YWHAH YWHAQ YWHAZ

Gene list: Vaccinia virus sulfhydryl oxidase (gene: E10R)
